WP_TYPE_I_INTERFERON_INDUCTION_AND_SIGNALING_DURING_SARS_COV_2_INFECTION
Homo sapiens, MSigDB 2026.2.Hs, WikiPathways

Type I interferon induction and signaling during SARS CoV 2 infection

Exact source: WP4868

Members (31):
ACE2 EIF2AK2 IFIH1 IFNAR1 IFNAR2 IKBKE IRAK4 IRF3 IRF7 IRF9 JAK1 MAVS MYD88 OAS1 OAS2 OAS3 RIGI STAT1 STAT2 TBK1 TLR2 TLR3 TLR4 TLR6 TLR7
TLR9 TMPRSS2 TRAF3 TRAF6 TREML4 TYK2
